GO term: lipoprotein particle binding
Species: Drosophila melanogaster
Database: Gene Ontology annotations
Description: Binding to a lipoprotein particle. A lipoprotein particle, also known as a lipoprotein, is a clathrate complex consisting of a lipid enwrapped in a protein host without covalent binding in such a way that the complex has a hydrophilic outer surface consisting of all the protein and the polar ends of any phospholipids.
Identifier: GO:0071813
Synonyms: plasma lipoprotein particle binding
Parent terms: is a protein-lipid complex binding
Aspect: molecular function
Evidence codes: IPI physical interaction

Genes annotated directly (1):
- LpR2 (Lipophorin receptor 2): enables, IPI with Apoltp PMID:26121667
